Phenotype: normal protein localization to medial cortical node
Species: Schizosaccharomyces pombe
Database: PomBase single-locus phenotype annotations
Description: A cell phenotype observed in the vegetative growth phase of the life cycle in which the localization of a protein to the medial cortical nodes is normal (i.e. indistinguishable from wild type).
Identifier: FYPO:0002999
Synonyms: normal protein localisation to medial cortical node; normal protein localization to cortical medial dot; normal protein localization to medial cortical node during vegetative growth; normal protein localization to medial cortical nodes
Parent terms: is a normal protein localization during vegetative growth
Child terms with annotated genes: normal protein localization to medial cortical node during mitotic interphase (5)

Genes whose perturbation gives this phenotype (19):
- cdr1 (serine/threonine protein kinase (NIM1 family) Cdr1/Nim1): cdr1delta (deletion, microscopy) PMID:19474789; mEGFP-cdr1(delta460-482) (fusion_or_chimera, Not assayed or wild type, microscopy) PMID:31644361
- blt1 (ubiquitin domain-like protein Blt1): blt1delta (deletion, microscopy) PMID:19474789
- nod1 (protein Nod1): nod1(329-419) (partial_amino_acid_deletion, Not assayed or wild type, microscopy) PMID:23966468; nod1(210-419) (partial_amino_acid_deletion, Not assayed or wild type, microscopy) PMID:23966468
- gef2 (RhoGEF Gef2): gef2(957-1101) (partial_amino_acid_deletion, Not assayed or wild type, microscopy) PMID:23966468; gef2delta211-443 (partial_amino_acid_deletion, Not assayed or wild type, microscopy) PMID:23966468; gef2(601-1101) (partial_amino_acid_deletion, Not assayed or wild type, microscopy) PMID:23966468; 1 more
- mid1 (anillin-related medial ring protein Mid1): mid1-delta150-309 (partial_amino_acid_deletion, Not assayed or wild type, microscopy) PMID:22918954; mid1-delta309-453 (partial_amino_acid_deletion, Not assayed or wild type, microscopy) PMID:22918954; mid1-delta579-798 (partial_amino_acid_deletion, Not assayed or wild type, microscopy) PMID:22918954; 8 more
- cdr2 (serine/threonine protein kinase Cdr2): cdr2-T166A (amino_acid_mutation, Not assayed or wild type, microscopy) PMID:24508166; cdr2-E177A (amino_acid_mutation, Not assayed or wild type, microscopy) PMID:24508166; cdr2-E177A (amino_acid_mutation, Not assayed or wild type, microscopy) PMID:29514920
- cdc3 (profilin): cdc3+ (wild_type, Knockdown, microscopy) PMID:16864655
- ssp1 (calcium/calmodulin-dependent (CaMKK) protein kinase Ssp1): ssp1delta (deletion, microscopy) PMID:24508166
- for3 (formin For3): for3delta (deletion, microscopy) PMID:19474789
- rng2 (IQ motif containing GTPase activating protein): rng2-346 (unknown, Not assayed or wild type, microscopy) PMID:21422229; rng2-pdeltaIQ (partial_amino_acid_deletion, Not assayed or wild type, cell growth assay) PMID:23615450; rng2-D5 (amino_acid_mutation, Not assayed or wild type, microscopy) PMID:23615450; 1 more
- orb6 (serine/threonine protein kinase Orb6): orb6-ts (unknown, Not assayed or wild type, microscopy) PMID:19474789
- rlc1 (myosin II regulatory light chain Rlc1): rlc1delta (deletion, microscopy) PMID:21422229
- shk1 (PAK-like kinase Shk1): orb2-ts (unknown, Not assayed or wild type, microscopy) PMID:19474789
- myo2 (myosin II heavy chain myo2): myo2delta (deletion, microscopy) PMID:21422229; myo2deltaIQ1deltaIQ2 (partial_amino_acid_deletion, Not assayed or wild type, microscopy) PMID:21422229; N-degron:myo2+ (fusion_or_chimera, Knockdown, microscopy) PMID:21422229
- mod5 (Tea1-anchoring protein Mod5): mod5delta (deletion, microscopy) PMID:19474789
- cdc15 (F-BAR domain protein Cdc15): cdc15-S11A (amino_acid_mutation, Not assayed or wild type, microscopy) PMID:25688133; cdc15-140 (unknown, Not assayed or wild type, microscopy) PMID:21422229; cdc15delta (deletion, microscopy) PMID:21422229
- cdc12 (cytokinetic formin Cdc12): cdc12-299 (amino_acid_deletion_and_mutation, Not assayed or wild type, microscopy) PMID:24127216; cdc12delta (deletion, microscopy) PMID:21422229; cdc12-delta24-36 (partial_amino_acid_deletion, Not assayed or wild type, microscopy) PMID:25688133; 1 more
- sds23 (protein sds23): sds23delta (deletion, microscopy) PMID:31553675
- adf1 (cofilin): adf1-1 (amino_acid_mutation, Not assayed or wild type, microscopy) PMID:22024167

Further genes annotated to more specific terms (1):
- arf6 (ADP-ribosylation factor-like protein Arf6)
